Set: Desmoplastic melanoma
Species: Homo sapiens
Database: Enrichr library DisGeNET
Set type: genes associated with a disease
Resource: https://www.disgenet.org

Genes (13):
BDNF, BRAF, CLU, KIT, MDM2, MXI1, NF1, NFKBIE, RET, S100A1, S100B, SOX10, TP53
